cAMP biosynthetic process
Escherichia coli K-12, Gene Ontology annotations

The chemical reactions and pathways resulting in the formation of the nucleotide cAMP (cyclic AMP, adenosine 3',5'-cyclophosphate).

Identifier: GO:0006171
Synonyms: 3',5' cAMP biosynthesis; 3',5' cAMP biosynthetic process; 3',5'-cAMP biosynthesis; 3',5'-cAMP biosynthetic process; adenosine 3',5'-cyclophosphate biosynthesis; adenosine 3',5'-cyclophosphate biosynthetic process
Parent terms: is a purine ribonucleotide biosynthetic process; is a cyclic nucleotide biosynthetic process; is a cAMP metabolic process
Aspect: biological process
Evidence codes: IEA electronic annotation; IMP mutant phenotype

Genes annotated directly (1):
- cyaA (adenylate cyclase): acts upstream of or within, IMP PMID:4310317 | involved in, IEA
